# rco-miR156d

Organism: Mus musculus
Source: DIANA-TarBase v9

Targets supported by HITS-CLIP (4):
Clk4, Cltc, Ppp6c, Rab21
